Organism: Homo sapiens
Source: Harmonizome dataset Reactome Pathways 2014
Set type: pathway

Genes (23):
- GNA11 (G protein subunit alpha 11)
- GNA13 (G protein subunit alpha 13)
- GNA14 (G protein subunit alpha 14)
- GNA15 (G protein subunit alpha 15)
- GNAQ (G protein subunit alpha q)
- GNB1 (G protein subunit beta 1)
- GNB2 (G protein subunit beta 2)
- GNB3 (G protein subunit beta 3)
- GNB4 (G protein subunit beta 4)
- GNB5 (G protein subunit beta 5)
- GNG10 (G protein subunit gamma 10)
- GNG11 (G protein subunit gamma 11)
- GNG12 (G protein subunit gamma 12)
- GNG13 (G protein subunit gamma 13)
- GNG2 (G protein subunit gamma 2)
- GNG3 (G protein subunit gamma 3)
- GNG4 (G protein subunit gamma 4)
- GNG5 (G protein subunit gamma 5)
- GNG7 (G protein subunit gamma 7)
- GNG8 (G protein subunit gamma 8)
- GNGT1 (G protein subunit gamma transducin 1)
- GNGT2 (G protein subunit gamma transducin 2)
- TBXA2R (thromboxane A2 receptor)

Set: Thromboxane signalling through TP receptor
Link: http://www.reactome.org/PathwayBrowser/#/R-HSA-428930
